# SH3PXD2A

Organism: Homo sapiens
Source: miEAA, miRTarBase mature

microRNAs (105):
hsa-miR-5571-5p, hsa-miR-6885-5p, hsa-miR-130b-5p, hsa-miR-6792-3p, hsa-miR-6818-5p, hsa-miR-93-5p, hsa-miR-7110-3p, hsa-miR-6875-3p, hsa-miR-4639-3p, hsa-miR-6803-5p, hsa-miR-4717-3p, hsa-miR-204-5p, hsa-miR-4287, hsa-miR-3665, hsa-miR-32-5p, hsa-miR-6769a-5p, hsa-miR-1323, hsa-miR-3614-3p, hsa-miR-130b-3p, hsa-miR-5695, hsa-miR-5689, hsa-miR-4667-3p, hsa-miR-642b-3p, hsa-miR-4672, hsa-miR-335-5p,
hsa-miR-6849-3p, hsa-miR-615-5p, hsa-miR-425-5p, hsa-miR-1470, hsa-miR-200c-3p, hsa-miR-6769b-5p, hsa-miR-30c-5p, hsa-miR-6768-5p, hsa-miR-6830-5p, hsa-miR-448, hsa-miR-6749-3p, hsa-miR-3202, hsa-miR-6873-3p, hsa-miR-561-5p, hsa-miR-642a-3p, hsa-miR-4271, hsa-miR-4685-3p, hsa-miR-6833-3p, hsa-miR-657, hsa-miR-124-3p, hsa-miR-30a-5p, hsa-miR-328-5p, hsa-miR-30a-3p, hsa-miR-3145-5p, hsa-miR-1275,
hsa-miR-212-5p, hsa-miR-4691-5p, hsa-miR-548o-3p, hsa-miR-4469, hsa-miR-5692a, hsa-miR-3157-5p, hsa-miR-155-5p, hsa-miR-942-3p, hsa-miR-6832-3p, hsa-miR-92b-3p, hsa-miR-153-3p, hsa-miR-4643, hsa-miR-30d-3p, hsa-miR-342-3p, hsa-miR-4428, hsa-miR-654-5p, hsa-miR-30e-5p, hsa-miR-5003-5p, hsa-miR-30e-3p, hsa-miR-1257, hsa-miR-3189-3p, hsa-miR-377-3p, hsa-miR-486-3p, hsa-miR-7109-5p, hsa-miR-24-3p,
hsa-miR-6769a-3p, hsa-miR-30d-5p, hsa-miR-33a-5p, hsa-miR-6809-3p, hsa-miR-92a-3p, hsa-miR-6780b-5p, hsa-miR-211-5p, hsa-miR-2110, hsa-miR-4768-5p, hsa-miR-8485, hsa-miR-4665-5p, hsa-let-7b-5p, hsa-miR-491-5p, hsa-miR-148b-3p, hsa-miR-6817-3p, hsa-miR-6732-5p, hsa-miR-541-3p, hsa-miR-152-3p, hsa-miR-148a-3p, hsa-miR-30b-5p, hsa-miR-6887-5p, hsa-miR-331-3p, hsa-miR-4753-3p, hsa-miR-6751-5p, hsa-miR-603,
hsa-miR-6795-5p, hsa-miR-4747-5p, hsa-miR-4725-3p, hsa-miR-5196-5p, hsa-miR-6867-5p
